# primary ciliary dyskinesia 18

Organism: Xenopus laevis
Source: Alliance of Genome Resources disease annotations
Evidence codes: IEA electronic annotation

A primary ciliary dyskinesia that is characterized by autosomal recessive inheritance with outer and inner dynein arm defect, early infantile onset of recurrent sinopulmonary infections, male infertility, and variable occurence of situs inversus and has material basis in homozygous mutation in the HEATR2 gene on chromosome 7p22.

Associated genes (2):
- dnaaf5.L (dynein, axonemal, assembly factor 5 L homeolog): implicated via orthology, IEA based on DNAAF5 (Hsa)
- dnaaf5.S (dynein, axonemal, assembly factor 5 S homeolog): implicated via orthology, IEA based on DNAAF5 (Hsa)

Identifier: DOID:0110604
Synonyms: CILD18; DNAAF5-RELATED CONDITION; primary ciliary dyskinesia 18 with or without situs inversus
Parent terms: is a primary ciliary dyskinesia
